GOBP_ESTABLISHMENT_OR_MAINTENANCE_OF_TRANSMEMBRANE_ELECTROCHEMICAL_GRADIENT
Mus musculus, MSigDB 2026.2.Mm, GO biological process

establishment or maintenance of transmembrane electrochemical gradient

Exact source: GO:0010248

Members (13):
Fxyd2, Atp1b3, Atp1a4, Bak1, Bax, Cpox, Atp1a2, Atp1b2, Atp1a1, Slc22a1, Atp1a3, Atp12a, Atp1b1
